# tRNA-intron endonuclease complex

Organism: Caenorhabditis elegans
Source: Gene Ontology annotations
Aspect: cellular component
Evidence codes: IBA biological aspect of ancestor

A protein complex that catalyzes the endonucleolytic cleavage of pre-tRNA, producing 5'-hydroxyl and 2',3'-cyclic phosphate termini, and specifically removing the intron.

Genes annotated directly (2):
- tsen-2 (tRNA-intron lyase): part of, IBA
- tsen-54 (tRNA-splicing endonuclease subunit Sen54 N-terminal domain-containing protein): part of, IBA

Identifier: GO:0000214
Synonyms: SEN complex; tRNA splicing endonuclease complex
Parent terms: is a nuclear protein-containing complex; is a endoribonuclease complex
